Organism: Mus musculus
Source: MSigDB 2026.2.Mm, Mammalian Phenotype Ontology

Members (14):
- Ggnbp2 (gametogenetin binding protein 2)
- Bcl2l2 (BCL2-like 2)
- Cnot7 (CCR4-NOT transcription complex, subunit 7)
- Galnt3 (polypeptide N-acetylgalactosaminyltransferase 3)
- Kpna6 (karyopherin subunit alpha 6)
- Acvr2a (activin receptor IIA)
- Wfs1 (wolframin ER transmembrane glycoprotein)
- Alk (anaplastic lymphoma kinase)
- Fshb (follicle stimulating hormone beta)
- Slc4a2 (solute carrier family 4 (anion exchanger), member 2)
- Fshr (follicle stimulating hormone receptor)
- Ar (androgen receptor)
- Kctd13 (potassium channel tetramerisation domain containing 13)
- Six5 (sine oculis-related homeobox 5)

Set: MP_DECREASED_SERTOLI_CELL_NUMBER
decreased number of the supporting cells of the seminiferous tubules that create the blood-testes barrier and enable spermatogenesis
Exact source: MP:0005250
